GO term: beta-alanine:pyruvate transaminase activity
Species: Bos taurus
Database: Gene Ontology annotations
Description: Catalysis of the reaction: L-alanine + 3-oxopropanoate = beta-alanine + pyruvate.
Identifier: GO:0016223
Synonyms: beta-alanine-pyruvate aminotransferase activity
Parent terms: is a amino acid transaminase activity
Aspect: molecular function
Evidence codes: IEA electronic annotation; ISS sequence or structural similarity

Genes annotated directly (1):
- AGXT2 (alanine--glyoxylate aminotransferase 2): enables, IEA; ISS
